Organism: Danio rerio
Source: FishEnrichr library GO Biological Process GeneRIF Predicted zscore
Set type: genes predicted for the term from their co-expression with genes already linked to it

Genes (83):
pcna carm1 snai1a wee1 pes1 nog1 notch3 ephb4b sae1 alcamb fzd2 hmcn2 prpf8 pard6gb panx1a nolc1 dlc foxa3 dusp6 etv4 gspt1l boc ctnna1 sec31a arf1
col18a1a nucleolin ctcf frem1b her1 mttp lama1 inppl1a rad21a cad vclb ism1 gata6 smarca4a cemip2 fbn3 slc16a1b jam3b rock2a krt8 gata5 ror2 fbl akap12b efnb2b
fgf3 gli2b igf2bp1 amotl2a plod1a ajuba cers2b yap1 dld smarcc1a plxnb2a.1 fzd7a sfrp1a cdh2 wls cyp26a1 ephb4a metap2b id1 csad fgfr1a gpc4 smo foxc1a lamb1a
akt2 rab11a gli2a ybx1 fermt2 dvl2 elavl1a ptbp1a

Set: Wnt signaling pathway, planar cell polarity pathway (GO:0060071)
